GOBP_REGULATION_OF_PEPTIDYL_TYROSINE_PHOSPHORYLATION
Mus musculus, MSigDB 2026.2.Mm, GO biological process

regulation of peptidyl-tyrosine phosphorylation

Exact source: GO:0050730

Members (163):
Abi1, Abi2, Abi3, Adipoq, Adnp, Angpt1, Angpt4, Areg, Arhgef2, Arl2bp, Arrb2, Bank1, Cadm4, Cass4, Cav1, Cck, Cd24a, Cd3e, Cd4, Cd80, Chmp6, Clec7a, Cnot7, Cntf, Cntn1,
Csf1r, Cspg4, Ctf1, Ctnnd1, Dmtn, Dok7, Dvl2, Egf, Egfr, Ehd4, Epha7, Erbb4, Errfi1, Fcer1a, Fgf10, Fgf7, Fgf8, Fgfr3, Fyn, Ggnbp2, Gprc5a, Gusb, Hbegf, Hes1, Hnf4a,
Hpx, Hrg, Hsph1, Htr2a, Icam1, Ifnar1, Ifng, Igf1, Ighe, Ighm, Il11, Il12a, Il13, Il13ra1, Il15, Il18, Il2, Il21, Il22, Il22ra2, Il3, Il31ra, Il4, Il4ra, Il5,
Il6, Il7, Il9, Il9r, Ins2, Iqgap1, Isl1, Itgb1, Itgb2, Itgb2l, Itgb3, Jak2, Kit, Kitl, Lck, Lif, Lilra5, Lonp1, Lrrk1, Mlst8, Mtor, Musk, Ncl, Nedd9, Nod2,
Nrg1, Osm, Parp14, Parp9, Pdcl3, Pdgfa, Pdgfb, Pdgfc, Pdgfd, Pdgfra, Pdgfrb, Pecam1, Pibf1, Plpp3, Ppp2r5b, Prkca, Prkce, Ptk6, Ptpn1, Ptpn2, Ptpn22, Ptpn6, Ptprc, Ptprz1, Rap2b,
Rap2c, Reln, Rictor, Ripk2, Samsn1, Sfrp1, Sfrp2, Sh2d1b1, Sh2d1b2, Socs1, Socs4, Socs5, Spink1, Src, Srcin1, Syk, Tgfa, Thbs4, Tlr4, Tmem102, Tnfrsf14, Tnfrsf18, Tnfsf18, Tnk2, Traf3ip1,
Tsg101, Tspan9, Unc119, Vegfa, Vegfb, Vegfc, Vps25, Wnt3a, Yes1, Zfp592, Zfyve28, Zgpat, Zzef1
